Disease: ARC syndrome
Species: Caenorhabditis elegans
Database: Alliance of Genome Resources disease annotations
Description: A syndrome that is characterized by congenital joint contractures, renal tubular dysfunction, cholestasis, severe failure to thrive, ichthyosis and a defect in platelet alpha-granule biogenesis and that has material basis in homozygous or compound heterozygous mutation in the VPS33B gene or homozygous or compound heterozygous mutation in the VIPAR gene on chromosome 14q24.3.
Identifier: DOID:0050763
Synonyms: ARCS; arthrogryposis multiplex congenita, renal dysfunction, and cholestasis; arthrogryposis, renal dysfunction, and cholestasis; Arthrogryposis, renal dysfunction and cholestasis (ARC) syndrome; ARTHROGRYPOSIS, RENAL DYSFUNCTION, AND CHOLESTASIS SYNDROME; arthrogryposis-renal dysfunction-cholestasis
Parent terms: is a autosomal recessive disease; is a arthrogryposis multiplex congenita; is a kidney failure; is a cholestasis; is a syndrome
Child terms with annotated genes: arthrogryposis, renal dysfunction, and cholestasis 1 (1); arthrogryposis, renal dysfunction, and cholestasis 2 (1)
Evidence codes: IEA electronic annotation; IMP mutant phenotype

Associated genes (2):
- vps-33.2 (Vacuolar protein sorting-associated protein 33B): implicated, IMP PMID:19109425 | implicated via orthology, IEA based on Vps33B (Dme), Vps33b (Mmu)
- spe-39 (Spermatogenesis-defective protein 39): implicated via orthology, IEA based on Vipas39 (Mmu), Vps16B (Dme)
